polymeric cytoskeletal fiber (GO:0099513)
Danio rerio, FishEnrichr library GO Cellular Component 2018

Set type: genes annotated to a Gene Ontology cellular component

Genes (139):
aif1l amotl2a camsap1b capzb cenpe clmnb dcdc2b drc4 dspa dspb eppk1 evpla gas2l3 gas7a inaa katnal1 kif11 kif13a kif13ba kif13bb kif14 kif15 kif16ba kif16bb kif17
kif18a kif19 kif1aa kif1ab kif1b kif1c kif20a kif20ba kif20bb kif21a kif21b kif22 kif23 kif25 kif26aa kif26ab kif26ba kif26bb kif2a kif2c kif3a kif3b kif3cb kif4 kif5aa
kif5ab kif5ba kif5bb kif5c kif6 kif7 kifc1 kifc3 krit1 lcp1 lgsn macf1a map1aa map1ab map1b map1sa map1sb map6a map6b map9 mapre1a mapre1b mapre2 mapre3a mapre3b
ngs pawr pkp2 pleca pls1 pls3 ppl pstpip1a pstpip1b pstpip2 si:ch211-114n24 si:ch211-257p13 si:ch211-63b16 si:ch73-199e17 si:ch73-199g24 si:ch73-375g18 si:dkey-197j19 si:dkey-26i13 si:dkey-96l17 smtnl2 stard9 tpm1 tpm2 tpm3 tpm4a
tpm4b tpma tppp2 tppp3 tuba1a tuba1b tuba1c tuba2 tuba4l tuba5 tuba7l tuba8l2 tuba8l3 tuba8l4 tubb1 tubb2 tubb4ba tubb4bb tubb4bl tubb5 tubb6 tubd1 tube1 tubg1 twf1b
twf2 twf2b wasa wasb wasla waslb wipf1a wipf1b wipf2a wipf2b wipf3 zgc:172323 zgc:56231 zgc:65894
